Gene set: 16455817-Figure1D
Species: Homo sapiens
Database: Harmonizome dataset GeneSigDB Published Gene Signatures
Study: PMID:16455817
Link: http://genesigdb.org/genesigdb/signaturedetail.jsp?signatureId=16455817-Figure1D
Set type: PubMedID
Association: gene-PubMedID associations by PubMedID of publication reporting gene signature
Measurement: association by data aggregation

Genes (10):
- ADAMTS1 (ADAM metallopeptidase with thrombospondin type 1 motif 1)
- ALCAM (activated leukocyte cell adhesion molecule)
- CD34 (CD34 molecule)
- CLDN1 (claudin 1)
- CXCR4 (C-X-C motif chemokine receptor 4)
- FZD1 (frizzled class receptor 1)
- HAS2 (hyaluronan synthase 2)
- NTS (neurotensin)
- PRKG2 (protein kinase cGMP-dependent 2)
- PTGS1 (prostaglandin-endoperoxide synthase 1)
